Organism: Homo sapiens
Source: Gene Ontology annotations
Aspect: biological process
Evidence codes: IBA biological aspect of ancestor; IDA direct assay

Genes annotated directly (2):
- ASB2 (ankyrin repeat and SOCS box containing 2): involved in, IBA
- MTPN (myotrophin): involved in, IDA PMID:16895918; IBA

Further genes annotated to more specific terms (5):
WASHC2C, CRACD, CARMIL2, CFL1, CARMIL1

GO term: regulation of barbed-end actin filament capping
Any process that modulates the frequency, rate or extent of barbed-end actin filament capping.
Identifier: GO:2000812
Synonyms: regulation of barbed-end actin capping activity; regulation of barbed-end F-actin capping activity; regulation of plus-end actin filament capping activity; regulation of plus-end F-actin capping activity
Parent terms: is a regulation of actin filament polymerization; is a regulation of actin filament depolymerization
Regulates: regulates barbed-end actin filament capping
Child terms with annotated genes: negative regulation of barbed-end actin filament capping (4); positive regulation of barbed-end actin filament capping (1)
